Gene-disease associations from all sources, text mining included, DisGeNET
Organism: Homo sapiens

Clinodactyly of the 4th toe: TRIP12, ZNF292, ZBTB20, HDAC8, COG8
Clinodactyly of the thumb: PPP2R1A
Clostridium difficile colitis: DEFA6, REG1A, ACAD8, IL23A
Clostridium difficile diarrhea: CXCL8
Club-shaped distal femur: FLNB, GJA1, ANKH
Club-shaped proximal femur: COL2A1, FLNB
Clubbing of nail: CBR1, HPGD
Cluster A personality disorder: DRD2
Cluster B personality disorder: FLNA, HTR1A, MAOA, SLC6A4
Cluster C personality disorder: HTR1A, MAOA, SLC6A4, TPH2
Cluster headaches and other trigeminal autonomic cephalgias: PTPN4, TYMS, PYCARD
Clusters of axonal regeneration: NEFL
Coarse features: MAP2K1, SOS1
Coat hanger sign of ribs: FLNA, INPP5E
Cobblestone Complex: ADGRG1
Cocaine delirium: SLC6A3
Cocaine intoxication: BCHE
Cocaine-induced mood disorder: SLC18A2
Coccidioidal granuloma: CD14
Coccidiosis: AHR, EPRS1, HSPA4, PARS2
Cochlear degeneration: COCH, PEX6, SLC52A2
Cochlear malformation: COL4A6, EYA1, FOXI1, KCNJ10, SLC26A4
Cochlear otosclerosis: GJB2
Cochleosaccular degeneration of the inner ear and progressive cataracts: MYH9
Cockayne Syndrome, Type III: ERCC8, ERCC6
Cockayne-Pelizaeus-Merzbacher Disease: LMNB1, PLP1
Cockayne-Touraine Disease: COL7A1, MMP1
Coenuriasis: COX1, ND1
Coenzyme A synthase protein associated neurodegeneration: COASY, PLA2G1B, YWHAZ, PANK2, PLB1
Colagenosis: PSEN1
Cold Hemagglutinin Disease: SLC14A1, MYD88, IGHV4-34
Cold paresis: SCN4A
Cold paroxysmal hemoglobinuria: PIGA, PIGT
Cold symptoms: VEGFA
Cold-induced hand cramps: GARS1, BSCL2, REEP1
Cold-induced muscle cramps: MPZ, PMP22
Cold-sensitive myotonia: SCN4A
Cole Carpenter syndrome: P4HB, SEC24D, CRTAP
Cole disease: ENPP1
Colicky Pain: IFNA2
